GO term: glycerol-3-phosphate dehydrogenase [NAD(P)+] activity
Species: Danio rerio
Database: Gene Ontology annotations
Description: Catalysis of the reaction: sn-glycerol 3-phosphate + NAD(P)+ = glycerone phosphate + NAD(P)H + H+.
Identifier: GO:0047952
Synonyms: glycerol phosphate dehydrogenase (nicotinamide adenine dinucleotide (phosphate)) activity; glycerol-3-phosphate dehydrogenase (NAD(P)+) activity
Parent terms: is a oxidoreductase activity, acting on the CH-OH group of donors, NAD or NADP as acceptor
Child terms with annotated genes: glycerol-3-phosphate dehydrogenase (NAD+) activity (1)
Aspect: molecular function
Evidence codes: IBA biological aspect of ancestor

Shown not to apply (1):
- gpd1l (glycerol-3-phosphate dehydrogenase 1 like)

Further genes annotated to more specific terms (1):
gpd1l
